# CNOT6

Organism: Homo sapiens
Source: miEAA, miRTarBase mature

microRNAs (48):
hsa-miR-1-3p, hsa-miR-106b-5p, hsa-miR-10a-5p, hsa-miR-10b-5p, hsa-miR-1238-3p, hsa-miR-1244, hsa-miR-1270, hsa-miR-1279, hsa-miR-1299, hsa-miR-130a-5p, hsa-miR-130b-3p, hsa-miR-155-5p, hsa-miR-15a-3p, hsa-miR-183-5p, hsa-miR-186-5p, hsa-miR-193b-3p, hsa-miR-19a-3p, hsa-miR-19b-3p, hsa-miR-23a-3p, hsa-miR-23b-3p, hsa-miR-23c, hsa-miR-29c-3p, hsa-miR-3146, hsa-miR-3667-5p, hsa-miR-371a-5p,
hsa-miR-373-3p, hsa-miR-410-3p, hsa-miR-4314, hsa-miR-4683, hsa-miR-4717-3p, hsa-miR-4725-5p, hsa-miR-4729, hsa-miR-4778-5p, hsa-miR-4782-5p, hsa-miR-516b-5p, hsa-miR-5706, hsa-miR-620, hsa-miR-621, hsa-miR-630, hsa-miR-670-3p, hsa-miR-6715a-3p, hsa-miR-6715b-3p, hsa-miR-6776-5p, hsa-miR-6861-5p, hsa-miR-769-5p, hsa-miR-8485, hsa-miR-9-5p, hsa-miR-96-5p
